Organism: Homo sapiens
Source: Gene Ontology annotations
Aspect: biological process
Evidence codes: IBA biological aspect of ancestor; IDA direct assay; IEA electronic annotation; ISS sequence or structural similarity

Genes annotated directly (4):
- MAGT1 (magnesium transporter 1): involved in, IBA
- SLC41A1 (solute carrier family 41 member 1): involved in, IDA PMID:18367447; ISS; IEA
- TRPM6 (transient receptor potential cation channel subfamily M member 6): involved in, IDA PMID:14576148
- TUSC3 (tumor suppressor candidate 3): involved in, IBA

Genes annotated directly: involved in, IEA (13):
CLDN16, CNNM2, CNNM4, MMGT1, NIPA1, NIPA2, NIPAL1, NIPAL2, NIPAL3, NIPAL4, SLC41A2, TRPM7, ZDHHC13

Further genes annotated to more specific terms (3):
MRS2, SLC41A3, TMEM94

GO term: magnesium ion transmembrane transport
The directed movement of magnesium ion across a membrane.
Identifier: GO:1903830
Parent terms: is a magnesium ion transport; is a monoatomic cation transmembrane transport
Child terms with annotated genes: mitochondrial magnesium ion transmembrane transport (2); magnesium ion transport from cytosol to endoplasmic reticulum (1)
